Disease: Respiration Disorders
Species: Rattus norvegicus
Database: Rat Genome Database disease ontology annotations
Description: Diseases of the respiratory system in general or unspecified or for a specific respiratory disease not available.
Identifier: DOID:9004659
Synonyms: Respiration Disorder
Parent terms: is a respiratory system disease
Child terms with annotated genes: autosomal recessive limb-girdle muscular dystrophy type 2D (3); congenital myopathy 10A (1); meconium aspiration syndrome (6); respiratory failure (393); acute chest syndrome (7); Dyspnea (34); bradypnea (1); Apnea (226); Altitude Sickness (10); Hyperventilation (9); Cough (34); Hoarseness (3); Tachypnea (26)
Further genes annotated only to more specific terms: 614
Evidence codes: IEP expression pattern; IMP mutant phenotype; ISO sequence orthology

Genes annotated directly (8):
- Bdnf (brain-derived neurotrophic factor): ISO PMID:8757249
- Trpm4 (transient receptor potential cation channel, subfamily M, member 4): ISO from CTD PMID:30789900
- Scgb1a1 (secretoglobin family 1A member 1): ISO from CTD PMID:18288317
- Gnas (GNAS complex locus): ISO from CTD PMID:9506701
- Pdyn (prodynorphin): ISO from CTD PMID:6131355
- Ccl5 (C-C motif chemokine ligand 5): ISO PMID:19906920
- Tardbp (TAR DNA binding protein): IMP PMID:27793099
- Tph2 (tryptophan hydroxylase 2): IEP PMID:35715469
